# WAY-625938

Organism: Homo sapiens
Source: Probes & Drugs

Targets (6):
- HPGD (15-hydroxyprostaglandin dehydrogenase): biochemical pActivity 4.55
- KMT2A (lysine methyltransferase 2A): biochemical pActivity 5.0
- LMNA (lamin A/C): biochemical pActivity 4.95
- MEN1 (menin 1): biochemical pActivity 5.0
- PTPN11 (protein tyrosine phosphatase non-receptor type 11): biochemical pActivity 4.75
- RORC (RAR related orphan receptor C): biochemical pActivity 4.6
